# EBP

Organism: Homo sapiens
Source: miEAA, miRTarBase mature

microRNAs (4):
hsa-miR-324-3p, hsa-miR-615-3p, hsa-miR-218-5p, hsa-miR-92a-3p
